Organism: Homo sapiens
Source: miEAA, NPInter mature

microRNAs (1):
- hsa-miR-124-3p

microRNA set: circ-HIPK2
